DNA-directed RNA polymerase activity
Canis lupus familiaris, Gene Ontology annotations

Catalysis of the reaction: nucleoside triphosphate + RNA(n) = diphosphate + RNA(n+1). Utilizes a DNA template, i.e. the catalysis of DNA-template-directed extension of the 3'-end of an RNA strand by one nucleotide at a time. Can initiate a chain 'de novo'.

Identifier: GO:0003899
Parent terms: is a 5'-3' RNA polymerase activity
Aspect: molecular function
Evidence codes: IBA biological aspect of ancestor; IEA electronic annotation

Genes annotated directly (2):
- POLRMT (RNA polymerase mitochondrial): enables, IEA; IBA
- PRIM1 (DNA primase subunit 1): enables, IEA; IBA

Genes annotated directly: enables, IEA (7):
A0A8I3PZI7 MICALL1 POLR2B POLR2C POLR2I POLR2J PRIMPOL

Genes annotated directly: contributes to, IBA | enables, IEA (15):
A0A8I3MSU0, A0A8I3Q7Q0, A0A8I3S6K2, LOC119872826, POLR1A, POLR1B, POLR1C, POLR1H, POLR2A, POLR2E, POLR2H, POLR2L, POLR3A, POLR3B, POLR3K
